Organism: Homo sapiens
Source: Gene Ontology annotations
Aspect: biological process
Evidence codes: IBA biological aspect of ancestor; IEA electronic annotation; ISS sequence or structural similarity

Genes annotated directly (7):
- CER1 (cerberus 1, DAN family BMP antagonist): involved in, IBA; ISS PMID:10049596
- DDIT3 (DNA damage inducible transcript 3): involved in, IEA; ISS PMID:16434966
- LHX1 (LIM homeobox 1): involved in, ISS
- SIX2 (SIX homeobox 2): involved in, ISS; IEA
- SKI (SKI proto-oncogene): involved in, ISS
- WLS (Wnt ligand secretion mediator): involved in, ISS; IEA
- WNT8A (Wnt family member 8A): involved in, ISS

Genes annotated directly: involved in, IBA (7):
CDX1 CDX2 CDX4 DAND5 KRIT1 LEFTY1 LEFTY2

Further genes annotated to more specific terms (27):
BASP1, CRIPTO, DCANP1, FOXA2, FZD5, HOXD8, MESP1, MESP2, NEUROG1, OTX2, PLD6, PRICKLE1, RIPPLY1, RIPPLY2, SHH, TASOR, TBX3, TBXT, TDRD1, TDRD5, TDRD6, TDRD7, TDRKH, TIFAB, WNT5A,
WT1, ZIC3

GO term: anterior/posterior axis specification
The establishment, maintenance and elaboration of the anterior/posterior axis. The anterior-posterior axis is defined by a line that runs from the head or mouth of an organism to the tail or opposite end of the organism.
Identifier: GO:0009948
Parent terms: is a axis specification; part of anterior/posterior pattern specification
Child terms with annotated genes: oocyte anterior/posterior axis specification (6); anterior/posterior axis specification, embryo (18); polarity specification of anterior/posterior axis (1); somite rostral/caudal axis specification (4); primitive streak formation (6)
